Organism: Danio rerio
Source: FishEnrichr library GO Biological Process 2018
Set type: genes annotated to a Gene Ontology biological process

Genes (15):
si:rp71-17i16, stac3, tnnc1a, tnnc1b, tnnc2.2, tnni2a, tnni2b, tnnt1, tnnt2a, tnnt2b, tnnt2c, tnnt2d, tnnt2e, tnnt3a, tnnt3b

Set: skeletal muscle contraction (GO:0003009)
